Organism: Xenopus tropicalis
Source: Gene Ontology annotations
Aspect: biological process
Evidence codes: IBA biological aspect of ancestor

Genes annotated directly: involved in, IBA (4):
- kcnmb3 (potassium channel subfamily M regulatory beta subunit 3)
- kcnmb4 (potassium channel subfamily M regulatory beta subunit 4)
- kcnmb2 (potassium channel subfamily M regulatory beta subunit 2)
- kcnmb1 (potassium channel subfamily M regulatory beta subunit 1)

GO term: neuronal action potential
An action potential that occurs in a neuron.
Identifier: GO:0019228
Parent terms: is a action potential; part of transmission of nerve impulse
